Organism: Homo sapiens
Source: Enrichr library Virus-Host PPI P-HIPSTer 2020
Set type: human proteins that interact, or are predicted to interact, with a virus or viral protein
Resource: http://phipster.org/

Genes (31):
- VCP (valosin containing protein)
- YWHAZ (tyrosine 3-monooxygenase/tryptophan 5-monooxygenase activation protein zeta)
- CTNNB1 (catenin beta 1)
- APP (amyloid beta precursor protein)
- STAT1 (signal transducer and activator of transcription 1)
- ATM (ATM serine/threonine kinase)
- MDM2 (MDM2 proto-oncogene)
- SUMO1 (small ubiquitin like modifier 1)
- TERF1 (telomeric repeat binding factor 1)
- ELAVL1 (ELAV like RNA binding protein 1)
- TERF2 (telomeric repeat binding factor 2)
- YWHAH (tyrosine 3-monooxygenase/tryptophan 5-monooxygenase activation protein eta)
- SRC (SRC proto-oncogene, non-receptor tyrosine kinase)
- YWHAE (tyrosine 3-monooxygenase/tryptophan 5-monooxygenase activation protein epsilon)
- RAD23B (RAD23 nucleotide excision repair protein B)
- GRB2 (growth factor receptor bound protein 2)
- UBC (ubiquitin C)
- BRCA1 (BRCA1 DNA repair associated)
- TRIM28 (tripartite motif containing 28)
- TK1 (thymidine kinase 1)
- YWHAG (tyrosine 3-monooxygenase/tryptophan 5-monooxygenase activation protein gamma)
- STAT3 (signal transducer and activator of transcription 3)
- VCAM1 (vascular cell adhesion molecule 1)
- YWHAQ (tyrosine 3-monooxygenase/tryptophan 5-monooxygenase activation protein theta)
- YWHAB (tyrosine 3-monooxygenase/tryptophan 5-monooxygenase activation protein beta)
- SQSTM1 (sequestosome 1)
- CD8A (CD8 subunit alpha)
- FN1 (fibronectin 1)
- SFN (stratifin)
- TAP2 (transporter 2, ATP binding cassette subfamily B member)
- NPM1 (nucleophosmin 1)

Set: Human papillomavirus type 101 E1
